DREB19 binding targets (part 1 of 2)
Arabidopsis thaliana, Plant Cistrome DAP-seq (O'Malley et al. 2016)

Family: AP2EREBP
Product: Integrase-type DNA-binding superfamily protein
GEO sample: GSM1925077
Assay: DAP-seq on PCR-amplified, unmethylated leaf genomic DNA
Peaks: 11171
Target rule: peak summit from 1,000 bp upstream to 200 bp downstream of the gene start

Genes with a peak near their start (3542):
PHB4, AT5G28720, AT2G31018, ARR6, AT4G19400, AT3G23300, MOD1, AT5G57370, GSTF7, CNX2, AT5G16235, AT2G43630, AT5G02450, AT5G13350, AT1G63140, RCD1, bHLH39, NCRK, AT5G56050, AT3G13275, NRPB7, CSLB01, AT1G50510, MTHSC70-2, AT5G58570,
AT1G07170, AT3G46570, AT5G02615, SK6, AT1G36095, DRH1, 4CL8, TBL2, FHIT, AT5G03820, AT1G07160, TPR3, MEE4, MES8, AT2G15760, AT2G23160, AT1G73020, TAF13, AT4G38410, AT1G32337, AT2G35750, AT1G06320, AT1G15900, AT1G65342, Cand8,
AT5G59732, ARV1, AT3G50010, WCRKC1, AT1G15772, AT2G36930, ATI2, MST1, AT3G23650, AT1G80133, UBP14, PDIL1-5, AT4G09649, RMR1, LCR28, AT5G44550, AT1G66235, PUB17, AT1G45000, NEK1, Tic20-II, AT4G07965, PPa4, AT4G28703, UDG4,
SPDS3, MTP11, AT3G43280, AT4G18422, AT5G28090, AT2G05632, GRV2, GPAT8, AT1G11560, MRLK, AT1G11930, AT5G56730, AT2G13440, AT3G18680, AT3G05220, AT2G27090, AT1G21480, AT5G01970, AT2G04100, AT5G43520, LTA2, AT2G38330, AT3G18880, AT3G44280, AT1G65030,
AT2G35090, AT5G60460, AT1G33290, AT1G27620, FIP2, CNGC8, AT5G47300, PDIL5-1, ACHT3, AT1G66660, EYE, AT5G52882, AT3G20930, NodGS, AT5G45020, AT1G02270, Cand6, FDM1, NEK5, AT3G27930, AT5G66840, AT1G50190, BSK7, AT5G08780, NEET,
AT2G38350, AT4G33865, AT1G56085, AT1G47810, GCH, HDA7, AT5G36900, AT5G37540, HMT3, AT4G18060, VSR7, AT4G40030, AT2G36580, ARAD2, ACBP4, AT5G41350, AT5G20310, AT1G24330, AT4G29980, AT3G25727, HAP6, TIC110, AT1G27400, AT3G27200, AT5G15750,
SDG35, AT4G24830, RPL18, AT3G15520, AT5G66420, CYB-1, AT3G47130, AT3G49140, AT1G15825, LON3, RACK1B_AT, AT5G11980, AT3G10060, AT1G11220, ASG4, AT3G55940, MEF21, GlcNAc1pUT1, AT1G19960, AT5G61890, MCCA, EIF4E, AT4G14226, AT4G14120, EXLA1,
AT1G77750, AT1G45207, PEX11E, AT5G42210, UMAMIT43-psi, GER1, AT2G46900, AT5G62890, AT2G43870, RKP, AT3G53170, AT1G15230, CPUORF47, AT2G21440, AT2G36355, AT2G43500, PES2, OASA1, AT1G51035, AT5G42320, AT1G71280, MSR2, AT3G49820, AT1G72620, VHA-A1,
AT3G49100, HSFA1D, DEG13, AGL62, Tic20-IV, AtVEX1, NRPB11, AGF1, AT3G51265, AT5G19030, MIS12, AT2G14760, MES6, AT5G44980, AT3G60090, ZAT6, AT4G28410, AT1G71950, AT1G29640, EML3, AT3G13800, AT3G07480, AT4G10410, GSA1, AT4G17930,
RHS12, GH9B1, PKp3, AT3G55840, CNGC16, AT5G17040, AT3G61010, PRA1.B4, AT2G23890, OZF2, SUN2, AtLEA4-1, LBD9, LEA4-5, AT4G20840, AT2G29770, AT1G03022, AT5G19110, AT5G55720, AT4G01810, OVA2, AT3G48195, AT2G27505, AT1G01210, AT1G28540,
AT3G20680, AARE, FRS2, AT1G43665, AT3G17020, AT5G16250, BIN4, IGPD, AT2G32560, NRPB10, PDF1.5, AT3G46380, APRL7, HAF01, ACS10, AT2G39560, AT5G10990, AT4G27720, AT3G11180, AT4G36510, AT3G50370, AT1G74350, AT1G08870, AT3G28223, AT1G78530,
AT1G78760, AT1G20150, AT5G20160, ATXR6, XPB2, AT2G04090, AT4G17920, AT5G59230, AT5G49920, LEA14, LUL3, LGT9, CDKB1;2, bHLH093, VP2, AT2G15345, AT4G29570, AT4G14300, P5CS2, AT1G52680, CS26, AKRP, AT5G35960, AT3G23171, RGF9,
RTNLB13, AT3G49510, AT3G49230, AT5G62290, CYP38, AT3G62820, AT4G01593, AT1G27213, AT2G36571, RRA1, WRKY15, AT5G60800, AT5G08050, TT2, AT3G27220, AT2G16450, TROL, BGLU42, AT4G21065, AGL67, AT2G05645, AT1G73750, PLDBETA2, RPL3B, AT1G30790,
AT3G51130, BAS, AT5G09960, AT3G08750, CYSA, AT1G06260, AT4G21140, PYD4, AT3G55573, AT3G13020, AT5G20790, AT5G41460, ABCE2, AT3G61420, LST8-1, TRX3, AT1G16800, emb1507, AT1G06148, AT1G77840, NUDX1, AT1G13780, scpl26, GLIP6, G3Pp2,
AT5G59070, AT1G77550, AT3G58210, TAG1, TRM5, AT1G11020, AT2G01300, AT2G40233, RPE, AT2G01023, BIO1, AT1G73550, AT3G47910, MYB48, AT3G07470, TAP46, AT1G19394, AT5G63830, AT2G14070, UNE2, LHCB4.1, HTA7, AT3G02790, AT2G06420, AT2G17556,
GH9B7, AT1G48590, AT4G00985, BCA5, PDC3, AT2G04190, AT3G07215, CNI1, AT1G28685, AT1G72480, AT3G58795, ATKDSA2, ENODL6, AT1G33760, AT1G71730, TUA6, PABN1, AT1G64760, AT4G25635, AT2G24683, HVA22C, AT4G39700, AT5G49448, AT1G70480, HB-12,
TRM19, AT3G25233, AT5G11425, AT2G01021, AT4G25390, AT3G26720, PGM, COG0212, AT1G04684, PROPEP6, AT5G15581, EPS1, UBC28, NG1, GRP7, AT3G17080, TRX z, AT1G55365, AT4G29090, NAC028, AT2G05755, AT5G67430, AT1G48750, ZWI, AT2G47440,
PAP28, AT2G13290, AT4G00005, AT4G35820, AT2G25130, AT4G31420, AT4G15610, AAP3, AT1G26160, CHX9, UGT88A1, AT3G48550, AT5G14450, YUC7, AT4G11845, SYP21, MEE60, SEH1H, AT4G27290, RPL23AA, PRK4, PEX3, PWD, AT2G02730, AT2G26090,
AT2G17940, AUF2, AT1G77420, DPBF2, PUM23, ABCI21, HYR1, AT2G40770, EXPA16, UBL5, AT2G27660, PDIL5-3, AT4G03295, AT5G21970, AT5G25080, AT2G41600, AT1G51720, AT3G09440, CYP97B3, NIC3, PIN5, AT3G04470, AT1G49900, AT1G66500, AT5G24352,
AT4G12432, CSN5B, UBC4, AT4G20095, ERF53, RCAR1, NET4A, AT5G13980, PLA2-ALPHA, Tic20-I, COL4, EMB1030, AT4G33140, AT1G11850, AT5G43620, AT1G48950, IDH-V, AT5G27800, AT3G42728, ATP3, AT1G27480, AT3G50140, GTE7, AT2G22370, H2AXA,
TUF, MIR416, AT3G01705, HSP81-2, POM1, AT4G02200, NAC3, AT3G20430, HTR11, AT5G53588, AT2G23755, AT3G19085, AT4G38820, AT5G51830, SK13, AT5G15940, AT1G63880, AT1G28310, AT4G13720, AT1G16220, ARR7, LHCB6, AT2G05752, AT1G67360, LIS,
bZIP16, FRI, NAKR2, MIR157c, AT1G77640, AT5G61710, AT5G53590, mtACP2, AT3G61080, AT4G04221, AT1G71695, AT5G40540, AT3G15480, HB52, AT4G30390, AT3G14540, AT3G59890, AT4G34300, AT5G47290, AT5G20970, AT1G07795, GH9C1, AT1G29470, AT2G36810, UBP2,
AT3G50682, AT5G63960, AT3G12510, TMT2, AT4G12680, AT5G17460, GH9B14, PUM10, AT1G77830, ABCI11, AT1G60380, TTG2, AT1G60200, EMB1006, AT1G77620, FTSH11, AT3G02560, AT5G01280, AT2G27410, PDV1, AT4G14090, AT2G21690, AT3G08636, NUDT6, AT4G15680,
AT4G11610, ENODL18, AT1G11550, AT1G61260, AT1G62730, AT5G53850, RBL3, AT3G08030, VDAC5, AT5G39590, LSH2, APC3, AT2G35742, UGT76E2, AT5G62860, MRPL11, HFR1, AT1G33830, SUVR4, AT2G29520, AT1G15165, AT2G35390, AT5G10710, AT4G26980, AT2G27680,
AT3G02530, AXS2, CAND1, MTO2, ORP1A, FIP1, RSR4, SHM4, ERF10, UBP7, AT3G27025, RAB18, GSTU22, AT4G38260, CIPK5, AT1G53200, ENODL19, EMB2769, GolS3, MLO5, SKIP6, AT1G01910, AT3G44400, AT2G29670, ENODL22,
AT1G04200, AT2G43760, BUB3.2, AT5G24570, AT2G31725, AT2G05812, AT1G62333, AT1G49740, AT5G58020, EBP, AT5G61290, AT2G39620, MEK1, ABCB1, AT4G03480, AT1G17350, SIP1A, AT3G20390, AT3G21755, TRM15, AT3G49925, AT3G07290, MIR824, AT3G26610, AT1G45248,
AT4G38150, AIRP2, AT1G30814, GA1, AT4G00560, AT5G58530, UBP22, SK3, AT3G56600, AT3G26130, AT3G18282, SUT2, AT1G16020, AT4G17590, AT1G20220, AT4G18100, AT5G16010, AT1G60545, XIF, AT5G52552, DEG12, AT1G07025, AT2G35747, PUP14, CLPC1,
AT3G06778, PELPK1, AT4G04223, AT4G17260, AT1G51000, TMT3, AT4G39240, AT5G56040, AT3G13277, AT5G40316, ATX1, AT5G18245, AT2G46160, AT5G49040, AT3G01920, AT4G13440, CRK14, AT5G55060, AT3G22100, GLOX1, CMPG1, PGR5, AT3G13175, AT3G10930, AT5G15520,
AT1G54460, AT5G40500, AT1G19200, PIF3, FUS9, AT4G18580, AT1G36730, PIF7, EXLA2, RABG3c, AT2G25697, XW6, AT3G54910, AT5G36300, AT5G57310, AT5G38720, CLE1, AT1G76620, PIP1A, AT3G24640, REF6, AT2G02023, AT4G00090, AT1G67856, AT1G70650,
GLYI7, AT3G07340, NRPC1, AT3G05345, ATG8C, BIP2, AT1G24160, AT3G14380, AT5G07760, KIN1, AT1G72430, AT4G13710, AT2G16960, AT5G54067, AT1G19970, AT5G40690, AT1G27590, AT5G25585, AT5G64910, AT4G34320, AT1G25400, EMB2765, AT3G21340, AT3G22870, GLY2,
AT3G25590, AT5G61750, AT5G66910, RanBPM, ATCHR12, PYL7, AT3G09060, PLP8, RLP32, sks4, MLO4, AT3G60180, PME3, AT3G26930, SRF8, MIR864, PRA1.G1, AT2G22590, AT4G17830, AT4G15890, AT3G53490, AT2G25200, MUR3, AT2G02030, AGL86,
ADS2, ACA8, TDF1, AT3G07760, ABCB16, AT4G38560, CLPP6, AT3G06142, AT3G61755, AT5G49530, STIPL1, AT3G28720, AT2G32210, DCAF1, AT3G13120, TET15, AT5G13340, bZIP1, AT2G01580, KOM, AT1G30920, OXS3, AT2G19300, AT4G34090, AT2G37478,
AT5G16660, MAF1, AT1G04171, SCAMP5, AT4G16490, Hop2, AT1G50400, AT4G29400, RPS15AD, AT4G08760, HVT1, AT2G10921, AT4G36105, AT4G36010, WRKY38, AGP1, AT1G70990, AT5G03090, AT2G39600, AT3G53402, SDH7, AT2G19780, MIR777, AT1G57720, AT4G12240,
AT4G22350, AT5G48980, SRO2, AT4G31030, AT5G03110, AT5G46710, AT1G55040, AT5G39370, AT1G15540, AT4G27020, AT1G02070, ERD14, CYP86A8, AT5G24170, AT5G25230, AT4G39970, AT5G38210, AT2G41610, AT5G10130, AT1G14590, AT1G75000, CDC48C, HMGB1, TBP2, ACBP1,
ASB1, AT4G17430, AT4G34415, AT5G11325, AT4G16008, AT2G34930, AT4G00590, AT5G65130, GLR2.3, AT1G27610, AT3G03320, AT4G24090, PUB45, ACR7, AT3G51915, RAP2.1, AOR, PGGT-I, AT5G10110, AT1G13608, HKL1, AT1G17940, AT5G65740, AT4G38932, AT3G61300,
AT2G18900, AT3G28330, AT3G27027, AT1G10530, AT1G22720, APK3, AT3G43290, MPK6, RTM2, AT2G46662, GPX2, AT2G05765, AT2G10920, AT2G42975, AT4G10290, CYCD7;1, NFC5, AT3G27473, AT5G22730, AT2G31005, AT1G74990, AT2G27430, NAC069, NHL2, AT1G11160,
AT1G54670, TLP1, AT5G41950, AT3G60760, AT4G09150, AT5G44530, AT5G23950, IPP2, PRORP3, AT5G17070, AT2G30300, AT4G33960, CDI, AT3G56790, ATG8E, AT1G18490, AT3G53830, AT1G61440, AT5G60990, PERK10, MIR163, AT2G45315, PRA8, LINC2, AtCDC48B,
AT1G16520, AT3G16580, AT1G65080, AT4G18030, AT3G49950, AT4G24790, AT4G16330, AT1G06890, AT1G76800, AN, AT2G47680, AT5G43120, AT4G00467, ZR3, PIS2, AT1G53530, AT3G43480, AT4G11900, ABR1, AT3G03160, AT1G80520, AT1G69860, CPK15, EMB2730, AT1G44790,
AT3G48810, SRS5, AT2G41120, SHH2, PDE338, AT4G31010, AT4G30460, AT4G10030, AT5G02340, AT4G07524, AT1G34300, AT2G40780, AT1G55950, AT1G49250, PRF3, scpl21, GH9B8, AT5G02815, EDA30, AT1G12440, AT3G26110, AT1G08390, RAV1, AT4G13060, AT3G01313,
PLA2-GAMMA, AT5G48970, AT2G46535, CRF6, AT3G21790, EXL7, AT1G11765, GAPB, AT2G01610, WHY3, AT1G26590, OTP43, AT1G73710, AT3G48800, AT1G32172, AT2G47710, CLC-D, AT2G40400, ABCI19, MUB5, COR47, AT4G17718, AT3G09190, EMB3135, AT5G38314,
AT3G49796, AT4G36245, ARCK1, MSR1, ELF5A-1, LTI30, ARSK1, DRP5A, AT3G19470, AT2G42150, AT1G13610, AT3G22421, SNRK2.1, AT1G52510, PPCK2, AT2G41550, AT1G24620, AT5G04170, AT2G22900, AT2G19410, PPL1, ATECP31, AT5G64430, AT1G73180, bZIP70,
ATR2, TBL42, AT3G47580, sks5, AT5G48710, AT2G12290, MYB23, AT2G42550, AT2G30840, PAO5, CLT3, DHAR3, DEAR3, AT3G06970, AT5G20000, CYP96A5, GATA6, CESA2, EMB976, AT2G16676, B73, AT3G15710, ENODL16, AT3G32036, AT4G15160,
XTH13, 3BETAHSD/D1, BGLU33, RPP27, AT4G20040, AT5G46600, AT5G08055, AT1G13370, RAD52-2, AT1G27210, HP6, AT3G17845, AT4G09012, AT2G46620, SIP1, AT5G23920, AT4G00160, AT4G01700, AT2G38690, AT4G12731, CPR1, AT3G01327, AT3G42148, AT2G41475, CPK4,
CTR1, AT5G22490, AT5G07770, AT1G32650, NLA, SKOR, RNR2A, AT3G52072, AT2G01990, KRP2, ACL, AT3G29070, AT2G39260, AT1G61780, AT4G04730, GRP20, AT1G29530, AT1G61750, GSTU10, GRF7, AT5G12070, AT4G10130, AT3G24710, RARE1, AT5G12110,
AT3G50420, HSFB2A, IRX14-L, AT4G01270, AT1G76640, HK5, AT2G41225, AT5G66980, AT1G28530, AT1G60525, ALY1, PAC, AT1G49140, SPPL4, SRO1, SPA2, COP9, AT2G16800, MEE31, AT5G03100, MLO9, PRF5, AT3G04650, MIR169h, AT5G10290,
AT1G09750, AT3G19740, AT3G43220, AT2G33051, UPL4, MYB3R-5, AT1G31772, TSD2, LEA, AT4G35130, MTHFR1, AT2G32730, EMB2770, AT1G33010, WNK7, MES5, TET2, AT5G15300, AT5G45910, MYB56, AT4G16980, RALFL24, AT5G54940, AT5G51900, AT1G67950,
BT3, AT3G46070, AT5G14240, AT5G39330, AT1G51823, AT4G12600, AT3G50373, AT1G22410, PP2-B6, AT1G50040, AT2G20720, MSL6, CAT5, MSI1, PORB, AT1G69250, AT5G17840, AT1G03982, AT5G10340, AT3G27230, TBL41, AT3G61240, AT5G67411, FT1, AT4G28990,
AT5G66470, AT3G45050, PAT2, ABCG5, AT4G34272, EMB3142, AT2G37585, AT1G19968, AT3G11590, AT3G24080, AT1G11230, AT2G42560, FRS9, RABA1f, AT1G30757, AT2G17630, AT3G24780, COR413-PM2, AT3G60897, LTPG2, AT3G29130, AT4G04760, AT3G48820, NFU1, FAR5,
MAC5C, AT3G24612, AT3G01560, AT3G51270, AT1G72175, AT4G15242, SE, AT5G59020, AT3G43250, AT1G71740, AT5G20110, PBD2, HVA22B, AT3G24615, PEX11D, AT3G09505, AT5G35680, AT5G13070, AT4G24100, AT3G23420, AT4G32790, GSL12, AT1G16430, HXK1, LSU1,
AT3G49410, AT2G32415, AT1G17490, AT1G03350, AT5G27990, IMPA-1, AT1G04670, AT5G54980, AT2G04066, AT3G44450, AT5G47340, WRKY58, AT5G49370, AT2G42320, SPL1, AT1G01570, AT2G37362, TBL23, AT2G16955, AT1G26640, CAK1AT, AT3G54130, AT2G43610, AT1G05860, EMB175,
AT2G44798, AT1G20490, AT4G34450, VPS11, AT5G05570, AT2G30660, AT3G14820, XTH8, CEL2, AT1G51770, AT3G10120, AT5G17190, RFI2, AT5G08535, PP2-B15, AT1G71180, AT4G22635, AT3G60320, CYP707A4, AT1G11740, IPT3, AT1G02040, PCL1, DELTA-OAT, AT2G31140,
AT4G29735, scpl39, AT1G57700, AT3G42660, CPSF30, AT1G48145, MEE45, VTE5, RSZ22, AT1G67050, ROPGEF11, CML43, HTB2, AT5G45920, TLP-3, AT4G12130, AT1G36070, AT2G37480, UBP13, AT2G16020, GolS2, AT1G16680, AT3G03847, AT4G01865, AT5G05220,
AT1G01940, SK14, DSPTP1, IDL1, UBP20, AT4G14840, RHS6, AT2G41670, AT1G11990, AT3G48515, PRA1.F4, HVA22K, AT2G45161, AT3G06070, AT3G01325, AT3G03590, KEA1, TRM9, AT5G17830, AT3G07910, AT4G32765, STZ, emb2737, AT4G22360, VFB1,
AT1G11390, AT5G40980, AT1G05340, AT2G29430, LBD26, AT2G38090, AT1G79170, AT2G42290, CPB, AT2G28600, AT3G50230, AT5G23600, AT5G17850, ATNTH1, HUA2, AT2G37820, AT2G37890, AT2G03330, AT5G47620, WNK4, AT1G70270, U2.2, ATI1, AT3G16680, AT4G31140,
AT3G19274, BGLU3, AT5G64320, AT5G06570, AT1G76880, AT3G61200, AT5G22810, AT1G75290, AT3G07830, AT1G15170, AT2G10930, NP1, AT1G15240, SCO3, AT3G50560, NATA1, AT5G65860, PRP4, ADH1, AT5G35830, PRA1.B1, ALMT9, ICDH, AT5G66150, AT5G64270,
AT4G35910, AT1G79660, ACR11, AT3G58930, AT3G22510, AT1G71370, SAP7, APE1, AT3G19500, MES10, CYP71B9, IAA9, UBQ3, AT5G25960, AT5G17980, CYP72A7, AT5G51180, LCR35, CHR8, MEB1, eIF6B, AT5G53070, CAF1b, AT5G02220, AT3G49080,
AT5G47660, CHR1, CKA2, SNF7.2, AT4G18340, AT1G66760, KNATM, AT3G53668, OTC, AT3G25060, ABCG31, AT1G78040, AT4G02820, SMP2, AT5G59840, SOX, TRM11, AT1G29720, AT3G15180, PIL1, AT2G07521, AT3G50695, AT5G23470, AT1G62330, MIR866,
MAGO, AT1G51840, NRPD1A, AT1G56423, AT3G60380, AT1G05730, AT1G72510, SBP3, AT5G43710, AT1G50910, XCT, EXPA12, AT3G60080, AT1G53010, AT2G31010, AT3G03920, LHCB2.3, U2.5, Tic22-III, AT3G19430, CXE12, AT5G63100, AT1G54520, LAS, AT3G15240,
AT5G27470, AT1G06960, AT1G61980, AT3G22070, FAH1, CLC-E, AT1G44990, AT3G05700, AT4G02100, AT4G35725, AT3G20530, AT1G22010, AT3G08640, LOS4, AT5G56140, HB-3, AT1G31240, AT4G16970, MSL3, AT5G65100, AT4G12650, AT5G58000, AT1G64140, AT5G07900, AT5G27510,
AT3G57000, MIR846, AT3G22723, AT2G25010, ACO1, AT2G10950, AT3G60290, ROF1, SOL1, ML4, AT5G19680, BRM, AGL71, AT4G17560, AT2G46000, SUN1, AT5G23340, AT1G77600, AT3G29240, KEA4, AT3G49890, EULS3, AT1G72240, AT1G77680, AT3G01760,
AT2G25640, AT2G32850, AT5G09300, AT3G11591, AT3G50925, AT3G15359, AT3G28780, AT1G30755, AT3G05685, GDPD4, FUC95A, OEP7, UCC3, AT5G11225, AT1G55615, AT1G80060, NFS1, AT3G02640, AT5G01175, MAKR4, SUMO2, AT3G30460, AT3G48120, KT1, TPPF,
AT5G54830, AT5G13030, AT1G23750, NAP7, AT3G16600, DCL2, EIF4A-III, AT4G35985, AT1G78560, AT5G38220, AT5G13210, RHM1, ATRER1C1, AT2G14860, AT3G51510, Z-ISO, AT2G42270, PSB27, AT5G39940, DL1D, DSS1(V), CESA1, AT1G12775, SQS2, PGL2,
ARAC1, AT2G14206, AT3G27680, AT3G45330, AT5G46650, RSH4, AT5G53500, AT3G23570, AT5G49138, AT3G60730, AT2G43871, AT2G37580, AT1G55630, AT5G21080, FLS3, VTC5, scpl44, AT3G05905, IQD7, BGLU10, PnsB2, AT5G39410, TIP2;3, TPR2, AT3G53670,
MEF9, AT5G41110, AT1G16690, TAF11, AT2G37200, AT5G56810, PTAC13, AT2G45700, AT1G71850, MC8, AT5G27460, AT4G01210, AT3G10860, AT5G41109, AT4G39838, AT3G26380, AT2G21960, AT2G21930, HCF152, LON1, sks3, EXO70D1, AGP2, AT1G61450, AT5G16100,
AT3G02710, AT5G67170, AT4G09640, DGS1, AT5G16486, RLP3, AT2G19460, AT3G17400, AT3G01850, AT5G37130, AT2G12900, AT1G16700, ALG3, PERK4, CNGC10, AT2G16360, AT1G02380, AT3G41979, GR1, AT3G57340, ChiC, AT1G56140, AT1G53400, AGP11, AT3G52460,
AT1G76590, TOR, AT1G79120, AT3G58440, AT4G08555, AT1G11970, ABCG39, AT5G57890, AT5G53910, AT4G24070, AT1G11960, CID9, AT3G24614, AT2G40560, AT1G19690, AT1G73320, DGK7, AT2G41231, AT1G52810, AT4G29360, SLK1, AT3G59830, AT5G38730, AT3G07565, AT5G35740,
QUL1, AT1G04330, AT4G13130, WRKY26, AT2G31930, ABCG32, AT5G42570, AT1G69080, AT1G23300, XBAT33, LOI1, SDHAF2, GLX1, AT2G37530, SAUR28, AT4G39570, AT3G10350, AT1G13930, UNE9, AT1G57550, WRKY75, AT5G04885, AT4G37895, AT2G41040, AT1G19396,
AT1G25370, RRP41, TZP, AT1G20420, TOPP7, AT5G38155, AT5G40310, NOP56, AT4G26375, ARI8, AT1G35500, AT1G36150, RAD23A, AtkdsA1, SKS1, AGD5, AT5G25625, ATA20, AT1G05140, AT1G68340, AT4G36052, AT5G11580, SKP1, VEP1, LOX5,
AT4G34215, AT1G77190, HAT14, iqd2, RIPK, AT5G42770, AT3G10680, AT5G35450, AT2G23672, ERF5, AT1G75340, AT1G32020, AT1G23030, AT3G60410, SYP123, AT3G23660, AT4G31150, AT3G13700, AT1G55525, AT5G07315, BBX14, AT3G60070, mtHsc70-1, AT4G26670, AT5G53080,
AT1G65550, AT2G33690, AT2G34910, PSAH-1, AT5G28615, MC4, AT2G02061, SAUR27, NAC058, AT4G11040, CRR41, MAPKKK5, AT5G42110, AT3G51500, TEX1, AT4G03610, AT1G04910, THIC, AT1G23110, AT3G60270, LRL3, AT5G43420, GSTU13, AT4G23840, IQD27,
ZF3, AT4G30570, AT1G55930, OVA5, CML37, AT1G53060, PP2-A13, AT1G69430, SPS2F, TRM10, AT3G61750, AT4G26340, AT3G14220, AT5G09390, AT1G09794, AT1G55200, AT1G04830, emb1473, AT3G53990, AT5G59385, AT1G01810, AT3G05250, HKL3, AT5G03285, AT3G25805,
AT1G02410, AT3G43580, AT3G57780, HDG12, AT4G14730, MORF6, CYP706A1, AT5G06660, AT3G01311, AT1G68770, AT1G19490, AT3G05390, OMR1, AT2G33175, AT3G44850, AT1G03810, PHYC, AT1G05770, AT5G24650, AT1G04430, COR15A, BGLU25, AT4G26095, GXM3, AT2G21700
